# GUAIFENESIN

Organism: Homo sapiens
Source: DGIdb

Targets (4):
- CYP2D6 (cytochrome P450 family 2 subfamily D member 6 (gene/pseudogene)): DTC
- CYP3A4 (cytochrome P450 family 3 subfamily A member 4): DTC
- CYP1A2 (cytochrome P450 family 1 subfamily A member 2): DTC
- CYP2C9 (cytochrome P450 family 2 subfamily C member 9): DTC
